Organism: Homo sapiens
Source: Orphanet rare diseases and associated genes

Associated genes (1):
- LRP5 (LDL receptor related protein 5): disease-causing germline mutation(s) (gain of function), PMID:15940380

Disease: Osteosclerosis-developmental delay-craniosynostosis syndrome
This newly described syndrome is characterized by osteosclerosis, developmental delay and craniosynostosis.
Identifier: ORPHA:178377
Parent terms: is a Syndromic craniosynostosis
